# benign neonatal seizures

Organism: Homo sapiens
Source: Alliance of Genome Resources disease annotations
Evidence codes: IAGP association of genotype and phenotype; IEA electronic annotation

A neonatal period electroclinical syndrome that is characterized by tonic-clonic seizures in newborns occurring within the first seven days of life and ceasing within the first 15 weeks of life and has material basis in autosomal dominant inheritance of voltage-gated potassium channels or a chromosomal inversion.

Associated genes (3):
- KCNQ3 (potassium voltage-gated channel subfamily Q member 3): implicated, IAGP PMID:9425900; IAGP PMID:10852552; IAGP | implicated via orthology, IEA based on Kcnq3 (Mmu)
- KCNQ2 (potassium voltage-gated channel subfamily Q member 2): implicated via orthology, IEA based on Kcnq2 (Mmu) | implicated, IAGP
- ATP1A2 (ATPase Na+/K+ transporting subunit alpha 2): implicated, IAGP PMID:12953268

Identifier: DOID:14264
Synonyms: benign neonatal convulsion; benign neonatal convulsions; Benign Neonatal Epilepsies; benign neonatal epilepsy; Benign Neonatal-Infantile Epilepsies; Benign Neonatal-Infantile Epilepsy
Parent terms: is a neonatal period electroclinical syndrome; is a Infant, Newborn, Diseases
